# myosin complex

Organism: Drosophila melanogaster
Source: Gene Ontology annotations
Aspect: cellular component
Evidence codes: IDA direct assay; IEA electronic annotation; ISS sequence or structural similarity

A protein complex, formed of one or more myosin heavy chains plus associated light chains and other proteins, that functions as a molecular motor; uses the energy of ATP hydrolysis to move actin filaments or to move vesicles or other cargo on fixed actin filaments; has magnesium-ATPase activity and binds actin. Myosin classes are distinguished based on sequence features of the motor, or head, domain, but also have distinct tail regions that are believed to bind specific cargoes.

Genes annotated directly (2):
- didum (dilute class unconventional myosin): part of, IEA; ISS PMID:9536440; ISS PMID:9839940
- Myo28B1 (Myosin 28B1): part of, IDA PMID:16055438; IEA

Genes annotated directly: part of, IEA (13):
ck, dachs, jar, Mhc, Mhcl, Myo10A, Myo31DF, Myo61F, Myo81F, Myo95E, ninaC, Prm, zip

Further genes annotated to more specific terms (10):
- CG17237 (uncharacterized protein)
- sqh (spaghetti squash)
- Acam (Androcam)
- Mlc-c (Myosin light chain cytoplasmic)
- Mlc2 (Myosin light chain 2)
- CG33098 (uncharacterized protein)
- Mlc1 (Myosin alkali light chain 1)
- Cam (Calmodulin)
- lva (lava lamp)
- CG34435 (uncharacterized protein)

Identifier: GO:0016459
Parent terms: is a protein-containing complex; part of actin cytoskeleton
Child terms with annotated genes: myosin II complex (11); unconventional myosin complex (7)
